Organism: Saccharomyces cerevisiae S288C
Source: Saccharomyces Genome Database phenotype annotations

Genes whose perturbation gives this phenotype (4):
- AQR1 (Aqr1p): null, classical genetics PMID:11922628
- QDR1 (multidrug transporter): null, classical genetics PMID:11302822; null, classical genetics PMID:15215105; null, classical genetics PMID:15649438
- QDR2 (cation transporter): null, classical genetics PMID:15215105; null, classical genetics PMID:15649438
- QDR3 (Qdr3p): null, classical genetics PMID:15649438

Phenotype: resistance to chemicals: decreased (quinidine)
Parent terms: is a resistance to chemicals: decreased
